Set: ADRB3
Species: Homo sapiens
Database: Harmonizome dataset Pathway Commons Protein-Protein Interactions
Description: adrenoceptor beta 3. The protein encoded by this gene belongs to the family of beta adrenergic receptors, which mediate catecholamine-induced activation of adenylate cyclase through the action of G proteins. This receptor is located mainly in the adipose tissue and is involved in the regulation of lipolysis and thermogenesis. [provided by RefSeq, Feb 2009] (NCBI Entrez Gene Database, 155)
Link: http://www.ncbi.nlm.nih.gov/gene/155
Set type: interacting protein
Association: protein-protein associations from low-throughput or high-throughput protein-protein interaction data
Measurement: association by data aggregation

Genes (9):
- ADRB2 (adrenoceptor beta 2)
- GRK1 (G protein-coupled receptor kinase 1)
- GRK2 (G protein-coupled receptor kinase 2)
- GRK3 (G protein-coupled receptor kinase 3)
- GRK4 (G protein-coupled receptor kinase 4)
- GRK5 (G protein-coupled receptor kinase 5)
- GRK6 (G protein-coupled receptor kinase 6)
- GRK7 (G protein-coupled receptor kinase 7)
- SRC (SRC proto-oncogene, non-receptor tyrosine kinase)
